ganglioside GM1 binding
Gallus gallus, Gene Ontology annotations

Binding to ganglioside GM1.

Identifier: GO:1905573
Parent terms: is a carboxylic acid binding; is a ganglioside binding
Aspect: molecular function
Evidence codes: IEA electronic annotation

Genes annotated directly (2):
- RTN4R (reticulon 4 receptor): enables, IEA
- EPDR1 (ependymin related 1): enables, IEA
